microRNA set: CWF19L1
Species: Homo sapiens
Database: miEAA, NPInter mature

microRNAs (1):
hsa-miR-106b-3p
